# KLF7 (KLF transcription factor 7)

Organism: Homo sapiens
Source: ChEA3 tissue library, liver
Content: genes co-expressed with the factor in samples of this tissue

Co-expressed genes (300):
GFPT2, ITGA5, P4HA3, PRRX1, IGFBP5, XYLT1, PPP1R18, FBXO32, LEP, DENND3, INHBA, MROH9, CLMP, GAS1, STON1, RHOQ, PI15, POSTN, CCN4, DCN, TGFBI, FLT1, GALNT15, ANGPTL4, RPSAP52,
LIMS4, IL24, MMP2, HSPG2, CFAP96, FMNL3, RFX8, AKT3, HTRA3, SPOCD1, ERMN, OLAH, ZEB1, CEMIP, TTC4P1, CDH13, CHI3L2, ADAM12, PPP1R14C, SPOCK1, DNAH10, COL6A2, TNFAIP6, MEDAG, HILPDA,
SULF1, TIMP1, STK38L, SH3PXD2B, COL6A3, SLAMF8, ADAMTS4, MMP3, NOTCH3, RASSF8, SPRY3, BCL6B, HAS1, PTPN1, PPFIBP1, RHOJ, DIXDC1, NAV1, KDM3A, SUSD6, PTPN12, DGKH, PDGFRA, ELK3, HAS2,
IER3, TNS1, CSF3, LRRFIP1, SHROOM4, SPRY4, SSH1, BHLHE41, MMP19, SERPINE1, RCN3, STAC2, HSPB2, DLG4, WDR86, BCL6, SAMD8, ISLR, STC1, CPM, ABL2, ITGA10, DNAAF9, CYBRD1, RP11-540B6.3,
TRIO, IL1A, CXCL8, PGM2L1, SRPX2, VIM, ADM, MMP14, CUL4B, RLF, SH3GLB1, PECAM1, APOD, ADGRL4, NRXN2, MAML2, GARIN5B, POFUT4, PMS2CL, CD93, LPP, DCSTAMP, AC063976.7, NODAL, DDIT4,
TGFB1I1, POPDC1, OSMR, SMTN, AOC2, NRP2, ADPRHL1, PRKD3, TNC, ADAMTS2, JCAD, TFPI2, EMP1, CBL, CDK19, IL1R1, TRAF3IP2, NOTCH2, CER1, GPR176, TPM4, YEATS2, ABI3BP, ESYT2, IRAK3,
VEGFA, VWFP1, ASAP1, SYN2, TWIST1, KRTAP21-2, PCDHGA12, CDH11, DENND5A, KCNK2, PEAK1, RP11-132M7.2, ARHGAP31, NBPF10, ADAMTS7, DDR2, MLXIP, ARL10, SPRED3, ENO2, VWF, GLDN, EN1, LHX6, WDR41,
CSGALNACT2, KLF17, COL8A1, BMPR2, ITPRIP, RAI14, PANX1, ARAP3, SPRED1, CA12, AMPD3, HIP1, SNAI1, PHF21A, ADAM17, THBS2, BMP6, AC073621.2, PTPRE, ANTXR2, FNDC3B, FEM1C, ACAN, DSE, CACNB1,
GAB2, RP11-314N13.10, NPR3, MCHR1, RNF24, SH2B3, SWAP70, AFAP1L1, CAMSAP2, SH3RF3, TBC1D1, ZNF532, FCHSD2, HIVEP2, STC2, PCDHGA11, ITGA8, PFKFB3, HTRA1, JMY, PDGFB, SESTD1, KCTD10, HRH1, WDR47,
RASA3, ZFC3H1, LRP12, RP11-155G14.5, GLIS3, RGS3, FTLP15, HECA, PPP4R1L, RBMS2, RHCG, NOX4, MSANTD3, MSRB3, CALCRL, RNMT, SRPX, TANC2, PCNX1, PPFIA4, NYAP1, PHC2, MYO9B, DOCK6, AC090283.3,
GPR173, SEC14L1, NBL1, TMEM255B, LATS2, FN1, DPYSL4, NBPF14, TAB2, BGN, CEP170, TSHZ3, CCNI, KIRREL1, TGFB1, PTPRG, KIAA0753, MTF1, ARHGEF10, KLHL36, GARRE1, AEBP1, ICAM1, VGLL4, SYNGAP1,
ANKRD28, DNAJB5, PRDM8, LMCD1, MARF1, MAP4K4, DNAJC18, MXRA7, TSHB, RAB31, CRYBG3, ARHGEF19, MYBPH, SLC4A7, RNF19B, HK2, KMT2A, MECP2, OSBPL5, AFAP1, RNASE9, RUNX1, NPHP3, RSF1, CHST11
